GO term: regulation of insulin-like growth factor receptor signaling pathway
Species: Xenopus tropicalis
Database: Gene Ontology annotations
Description: Any process that modulates the frequency, rate or extent of insulin-like growth factor receptor signaling.
Identifier: GO:0043567
Synonyms: regulation of IGF receptor signaling pathway; regulation of IGF receptor signalling pathway; regulation of insulin-like growth factor receptor signalling pathway
Parent terms: is a regulation of signal transduction
Regulates: regulates insulin-like growth factor receptor signaling pathway
Child terms with annotated genes: negative regulation of insulin-like growth factor receptor signaling pathway (2)
Aspect: biological process
Evidence codes: IBA biological aspect of ancestor; ISS sequence or structural similarity

Genes annotated directly (4):
- igfbp1 (insulin like growth factor binding protein 1): involved in, IBA
- igfbp2 (insulin like growth factor binding protein 2): acts upstream of or within, ISS | involved in, IBA
- igfbp4 (insulin like growth factor binding protein 4): involved in, IBA
- igfbp5 (insulin like growth factor binding protein 5): involved in, IBA

Further genes annotated to more specific terms (2):
inppl1b, inppl1a
